Immune cell, Esophagus
Homo sapiens, CellMarker 2.0

Cell Ontology: CL:0000738
Papers: scRNA-seq assessment of the human lung, spleen, and esophagus tissue stability after cold preservation. Genome biology 2020 (PMID 31892341)
Tissue: Esophagus
Condition: normal

Marker genes (1):
- PTPRC (protein tyrosine phosphatase receptor type C): experiment (PMID 31892341)
